GO term: endosome transport via multivesicular body sorting pathway
Species: Homo sapiens
Database: Gene Ontology annotations
Description: The directed movement of substances from endosomes to lysosomes or vacuoles by a pathway in which molecules are sorted into multivesicular bodies, which then fuse with the target compartment.
Identifier: GO:0032509
Synonyms: endosome transport via MVB sorting pathway
Parent terms: is a endosomal transport; is a multivesicular body sorting pathway
Child terms with annotated genes: endosome to lysosome transport via multivesicular body sorting pathway (19); late endosome to vacuole transport via multivesicular body sorting pathway (24)
Aspect: biological process
Evidence codes: IBA biological aspect of ancestor; IDA direct assay; IEA electronic annotation; IMP mutant phenotype

Genes annotated directly (11):
- VPS4B (vacuolar protein sorting 4 homolog B): involved in, IMP (has input F2R) PMID:22547407; IMP (has input F2RL1) PMID:22547407
- VPS28 (VPS28 subunit of ESCRT-I): involved in, IEA
- CHMP4C (charged multivesicular body protein 4C): involved in, IMP (has input F2R) PMID:22547407
- CHMP4B (charged multivesicular body protein 4B): involved in, IMP (has input F2R) PMID:22547407
- SORT1 (sortilin 1): involved in, IDA PMID:11331584
- LAPTM4B (lysosomal protein transmembrane 4 beta): involved in, IDA PMID:25588945
- RILP (Rab interacting lysosomal protein): involved in, IDA PMID:17010938
- VPS4A (vacuolar protein sorting 4 homolog A): involved in, IMP (has input F2R) PMID:22547407; IMP (has input F2RL1) PMID:22547407
- PDCD6IP (programmed cell death 6 interacting protein): involved in, IMP (has input F2R) PMID:22547407
- VPS36 (vacuolar protein sorting 36 homolog): involved in, IEA
- DENND10 (DENN domain containing 10): involved in, IMP PMID:30771381

Genes annotated directly: involved in, IBA (5):
- CHMP2A (charged multivesicular body protein 2A)
- CHMP2B (charged multivesicular body protein 2B)
- CHMP1A (charged multivesicular body protein 1A)
- CHMP1B (charged multivesicular body protein 1B)
- CHMP3 (charged multivesicular body protein 3)

Further genes annotated to more specific terms (25):
TSG101, VPS37A, STAM2, CHMP6, UBAP1, CHMP4A, VPS25, CHMP4BP1, LYST, HGS, CHMP7, PTPN23, VTA1, RUFY4, MVB12A, STAM, UBXN6, VPS37B, SNF8, SNX32, CHMP5, VCP, VPS37D, VPS37C, MVB12B
